Organism: Homo sapiens
Source: Enrichr library GWAS Catalog 2025
Set type: genes mapped to variants associated with a trait
Resource: https://www.ebi.ac.uk/gwas

Genes (28):
ADAMTS10 ATAD5 CABLES1 CRIM1 FUBP3 GDF5 GPR139 GPRC5B GRIA1 GRM4 HMGA1 ID4 IFI27L1 INS-IGF2 LMAN2 MAX MXD3 PRELID1 PTH2R RAB24 RIOK3 SEMA6D SEZ6L2 SF3B4 SGCD
SV2A TBX2 ZSCAN25

Gene list: ANTHROPOMETRIC TRAITS
